# GO0010637 negative regulation of mitochondrial fusion

Organism: Mus musculus
Source: miEAA, miRWalk GO mature

microRNAs (5):
mmu-miR-124-3p, mmu-miR-149-5p, mmu-miR-221-3p, mmu-miR-301b-3p, mmu-miR-324-3p
